Bagassosis
Homo sapiens, Harmonizome dataset DisGeNET Gene-Disease Associations

An extrinsic allergic alveolitis that is an industrial disease characterized by cough, difficult breathing, chills, fever, and prolonged weakness caused by the inhalation of the dust of bagasse containing thermophilic actinomycetes. (Human Disease Ontology, DOID_12522)

Link: https://www.disgenet.org/browser/0/1/0/C0004681
Set type: disease
Association: gene-disease associations curated from genetic association studies
Measurement: genetic association by data aggregation from genome-wide association and other genetic association studies

Genes (14):
- ACAN (aggrecan)
- ATR (ATR checkpoint kinase)
- CA1 (carbonic anhydrase 1)
- CA3 (carbonic anhydrase 3)
- CDH23 (cadherin related 23)
- H3-4 (H3.4 histone, cluster member)
- HS3ST6 (heparan sulfate-glucosamine 3-sulfotransferase 6)
- IL27RA (interleukin 27 receptor subunit alpha)
- IL4 (interleukin 4)
- MDM4 (MDM4 regulator of p53)
- OVGP1 (oviductal glycoprotein 1)
- PTPRZ1 (protein tyrosine phosphatase receptor type Z1)
- TICAM1 (TIR domain containing adaptor molecule 1)
- TMPRSS3 (transmembrane serine protease 3)
